positive regulation of carbohydrate metabolic process
Homo sapiens, Harmonizome dataset GO Biological Process Annotations 2023

Any process that activates or increases the frequency, rate or extent of the chemical reactions and pathways involving carbohydrate. (Gene Ontology, GO_0045913)

Link: http://amigo.geneontology.org/amigo/term/GO_0045913
Set type: biological process
Association: gene-biological process associations from curated gene annotations
Measurement: association by literature curation

Genes (35):
IRS2 NFKB1 IRS1 MLST8 CD244 PTH PRKCE INS MTOR PRKAA2 GPLD1 PRKAA1 PDGFB HIF1A INSR IGF1 ZBTB20 SLC4A4 GAPDHS PSEN1 PMAIP1 SNCA PTH1R P2RX7 RPTOR
MLXIPL AKT1 EGF ARNT IFNG AKT2 SLC45A3 APP AVPR1B PRXL2C
